Organism: Rattus norvegicus
Source: Alliance of Genome Resources disease annotations
Evidence codes: IEA electronic annotation

Associated genes (2):
- Ldb1 (LIM domain binding 1): implicated via orthology, IEA based on Ldb1 (Mmu)
- Lmx1b (LIM homeobox transcription factor 1 beta): implicated via orthology, IEA based on LMX1B (Hsa), Lmx1b (Mmu)

Disease: nail-patella syndrome
A syndrome characterized by nail dysplasia and absent or hypoplastic patellae that has material basis in heterozygous mutation in the LMX1B gene on chromosome 9q33.3.
Identifier: DOID:9467
Synonyms: Fong disease; hereditary onychoostedysplasia; Hereditary Onycho-Osteodysplasia; Hereditary Osteo-Onychodysplasia; iliac horn syndrome; NPS
Parent terms: is a autosomal dominant disease; is a syndrome; is a arthropathy; is a nail disease; is a Multiple Abnormalities
